# PMC6011061 F1

Organism: Homo sapiens
Source: Enrichr library PFOCR Pathways 2023
Set type: genes read from a pathway figure of a published paper
Resource: https://pfocr.wikipathways.org/

Genes (11):
- CUL3 (cullin 3)
- SFN (stratifin)
- NQO1 (NAD(P)H quinone dehydrogenase 1)
- HDAC3 (histone deacetylase 3)
- DNMT1 (DNA methyltransferase 1)
- HDAC1 (histone deacetylase 1)
- KEAP1 (kelch like ECH associated protein 1)
- MAF (MAF bZIP transcription factor)
- HDAC2 (histone deacetylase 2)
- DNMT3A (DNA methyltransferase 3 alpha)
- HDAC4 (histone deacetylase 4)

Study: PMC6011061
